inositol hexakisphosphate binding
Saccharomyces cerevisiae S288C, Gene Ontology annotations

Binding to inositol hexakisphosphate.

Identifier: GO:0000822
Synonyms: InsP6 binding; IP6 binding
Parent terms: is a anion binding; is a alcohol binding
Aspect: molecular function
Evidence codes: IBA biological aspect of ancestor; IDA direct assay

Genes annotated directly (5):
- GLE1 (nucleoporin GLE1): enables, IDA PMID:16783363; IBA
- VTC4 (Vtc4p): enables, IDA PMID:27080106
- VTC3 (vacuolar transporter chaperone): enables, IDA PMID:27080106
- VTC2 (vacuolar transporter chaperone): enables, IDA PMID:27080106
- DBP5 (ATP-dependent RNA helicase DBP5): contributes to, IDA PMID:16783363
